actin-myosin filament sliding
Macaca mulatta, Gene Ontology annotations

The sliding movement of actin thin filaments and myosin thick filaments past each other.

Identifier: GO:0033275
Parent terms: is a actin-mediated cell contraction
Child terms with annotated genes: muscle filament sliding (3)
Aspect: biological process
Evidence codes: IBA biological aspect of ancestor; IEA electronic annotation

Genes annotated directly (1):
- ACTC1 (actin alpha cardiac muscle 1): involved in, IBA; IEA

Further genes annotated to more specific terms (3):
MYH13 TNNT2 MYH6
